positive regulation of insulin secretion involved in cellular response to glucose stimulus
Canis lupus familiaris, Gene Ontology annotations

Any process that increases the frequency, rate or extent of the regulated release of insulin that contributes to the response of a cell to glucose.

Identifier: GO:0035774
Synonyms: positive regulation of insulin secretion in response to glucose
Parent terms: is a positive regulation of insulin secretion; is a regulation of insulin secretion involved in cellular response to glucose stimulus
Regulates: positively regulates insulin secretion involved in cellular response to glucose stimulus
Aspect: biological process
Evidence codes: IBA biological aspect of ancestor; IEA electronic annotation

Genes annotated directly (2):
- C2CD2L (C2CD2 like): involved in, IBA; IEA
- GCG (glucagon): involved in, IBA; IEA

Genes annotated directly: involved in, IEA (6):
MLXIPL, NR1H4, RFX6, SLC2A2, STX4, TRPM5
